FAM219B
Homo sapiens, miEAA, miRTarBase mature

microRNAs (5):
hsa-let-7e-5p hsa-miR-501-3p hsa-miR-339-5p hsa-miR-10a-5p hsa-miR-335-5p
